# PMC10381003__F2

Organism: Homo sapiens
Source: Harmonizome dataset PFOCR Pathway Figure Associations 2024
Set type: pathway
Association: protein-pathway associations extracted from figures in published literature
Measurement: association by literature curation

The TLR signalling pathways with highlighted gene polymorphisms involved in OA susceptibility (Pathway Figure Optical Character Recognition, )

Genes (13):
IRF3 MYD88 TLR1 TLR2 TLR3 TLR4 TLR5 TLR6 TLR7 TLR8 TLR9 TRAF3 TRAF6

Study: PMC10381003
Link: https://pfocr.wikipathways.org/figures/PMC10381003__F2.html
